vitamin A metabolic process (GO:0006776)
Homo sapiens, miEAA, GO Annotations indirect mature

microRNAs (72):
hsa-miR-6499-3p, hsa-miR-1264, hsa-miR-32-5p, hsa-miR-3671, hsa-miR-122-5p, hsa-miR-4268, hsa-miR-4287, hsa-miR-5002-5p, hsa-miR-193b-3p, hsa-miR-4294, hsa-miR-3680-5p, hsa-miR-607, hsa-miR-6514-5p, hsa-miR-3198, hsa-miR-5193, hsa-miR-5571-3p, hsa-miR-3652, hsa-miR-7975, hsa-miR-3692-3p, hsa-miR-4301, hsa-miR-6722-5p, hsa-miR-6088, hsa-miR-129-5p, hsa-miR-6509-3p, hsa-miR-1285-5p,
hsa-miR-6749-3p, hsa-miR-4733-5p, hsa-miR-744-3p, hsa-miR-4685-3p, hsa-miR-211-5p, hsa-miR-660-3p, hsa-miR-6501-5p, hsa-miR-504-3p, hsa-miR-34a-5p, hsa-miR-8055, hsa-miR-384, hsa-miR-6777-3p, hsa-miR-4309, hsa-miR-6793-3p, hsa-miR-16-2-3p, hsa-miR-143-3p, hsa-miR-10a-5p, hsa-miR-1289, hsa-miR-1304-3p, hsa-miR-3156-3p, hsa-miR-155-5p, hsa-miR-335-5p, hsa-miR-4708-5p, hsa-miR-676-5p, hsa-miR-4534,
hsa-miR-3135b, hsa-miR-628-3p, hsa-miR-6890-3p, hsa-miR-6832-3p, hsa-miR-5698, hsa-miR-5693, hsa-miR-3184-3p, hsa-miR-143-5p, hsa-miR-212-3p, hsa-miR-4770, hsa-miR-4423-5p, hsa-miR-204-5p, hsa-miR-4436b-5p, hsa-miR-195-3p, hsa-miR-8082, hsa-miR-615-3p, hsa-miR-4430, hsa-miR-3679-3p, hsa-miR-2355-5p, hsa-miR-621, hsa-miR-551b-5p, hsa-miR-2276-3p
